Compounds and their targets, Probes & Drugs
Organism: Homo sapiens

MMV665928: KMT2A (biochemical pActivity 4.45); MEN1 (biochemical pActivity 4.45); NPSR1 (biochemical pActivity 4.9)
DICLAZURIL: KMT2A (biochemical pActivity 4.45); MEN1 (biochemical pActivity 4.45); NR1I2 (biochemical pActivity 5.1; cellular pActivity 4.47)
PD140263: KMT2A (biochemical pActivity 4.45); MEN1 (biochemical pActivity 4.45); NS5B (biochemical pActivity 6.0)
PD226928: KMT2A (biochemical pActivity 4.45); MEN1 (biochemical pActivity 4.45); RORC (biochemical pActivity 4.6)
PD233189: KMT2A (biochemical pActivity 4.45); MEN1 (biochemical pActivity 4.45); RORC (biochemical pActivity 4.8)
PD232762: KMT2A (biochemical pActivity 4.45); TP53 (biochemical pActivity 7.15); MEN1 (biochemical pActivity 4.6)
PD232942: KMT2A (biochemical pActivity 4.5); AMPC (biochemical pActivity 4.35)
OXINIACIC ACID: KMT2A (biochemical pActivity 4.5); MEN1 (biochemical pActivity 4.5)
Bromociclene: KMT2A (biochemical pActivity 4.5); MEN1 (biochemical pActivity 4.5)
PD078991: KMT2A (biochemical pActivity 4.5); MEN1 (biochemical pActivity 4.5)
D-ARABINOSE: KMT2A (biochemical pActivity 4.5); MEN1 (biochemical pActivity 4.5)
WAY-351740: KMT2A (biochemical pActivity 4.5); MEN1 (biochemical pActivity 4.5)
WAY-312690: KMT2A (biochemical pActivity 4.5); MEN1 (biochemical pActivity 4.5)
PD226097: KMT2A (biochemical pActivity 4.5); MEN1 (biochemical pActivity 4.5)
PD228267: KMT2A (biochemical pActivity 4.5); MEN1 (biochemical pActivity 4.5)
Norcyclizine: KMT2A (biochemical pActivity 4.5); MEN1 (biochemical pActivity 4.5); AMPC (biochemical pActivity 4.5)
PD233864: KMT2A (biochemical pActivity 4.5); MEN1 (biochemical pActivity 4.5); LMNA (biochemical pActivity 5.2)
PD227296: KMT2A (biochemical pActivity 4.5); MEN1 (biochemical pActivity 4.5); USP2 (biochemical pActivity 4.55)
SULINDAC SULFOXIDE: KMT2A (biochemical pActivity 4.5); TGR (biochemical pActivity 4.7)
DDO-2213: KMT2A (biochemical pActivity 4.54); WDR5 (biochemical pActivity 4.54)
WAY-386180: KMT2A (biochemical pActivity 4.55); KDM4E (biochemical pActivity 4.6)
ORBIFLOXACIN: KMT2A (biochemical pActivity 4.55); MEN1 (biochemical pActivity 4.55)
BREFELDIN A: KMT2A (biochemical pActivity 4.55); MEN1 (biochemical pActivity 4.55)
Benzathine: KMT2A (biochemical pActivity 4.55); MEN1 (biochemical pActivity 4.55)
CAFESTOL: KMT2A (biochemical pActivity 4.55); MEN1 (biochemical pActivity 4.55)
Diquat (bromide): KMT2A (biochemical pActivity 4.55); MEN1 (biochemical pActivity 4.55)
BUTACHLOR: KMT2A (biochemical pActivity 4.55); MEN1 (biochemical pActivity 4.55)
PD201972: KMT2A (biochemical pActivity 4.55); MEN1 (biochemical pActivity 4.55)
PD226539: KMT2A (biochemical pActivity 4.55); MEN1 (biochemical pActivity 4.55)
DL-alpha tocopheryl acetate: KMT2A (biochemical pActivity 4.55); MEN1 (biochemical pActivity 4.55); AMPC (biochemical pActivity 5.25)
ANTHRAQUINONE: KMT2A (biochemical pActivity 4.55); MEN1 (biochemical pActivity 4.55); CDC25B (biochemical pActivity 5.02)
PD228477: KMT2A (biochemical pActivity 4.55); MEN1 (biochemical pActivity 4.55); FTL (biochemical pActivity 4.8)
WAY-645667: KMT2A (biochemical pActivity 4.55); MEN1 (biochemical pActivity 4.55); HPGD (biochemical pActivity 4.9)
PD228953: KMT2A (biochemical pActivity 4.55); MEN1 (biochemical pActivity 4.55); HPGD (biochemical pActivity 6.1)
PD230363: KMT2A (biochemical pActivity 4.55); MEN1 (biochemical pActivity 4.55); HSF1 (cellular pActivity 5.13)
WAY-640582: KMT2A (biochemical pActivity 4.55); MEN1 (biochemical pActivity 4.55); MAPT (biochemical pActivity 4.88)
TETRANDRINE: KMT2A (biochemical pActivity 4.55); MEN1 (biochemical pActivity 4.55); RORC (biochemical pActivity 4.45)
PD233243: KMT2A (biochemical pActivity 4.55); MEN1 (biochemical pActivity 4.55); RORC (biochemical pActivity 4.45)
PD233855: KMT2A (biochemical pActivity 4.55); MEN1 (biochemical pActivity 4.55); RORC (biochemical pActivity 4.95)
PD233904: KMT2A (biochemical pActivity 4.55); MEN1 (biochemical pActivity 4.55); RORC (biochemical pActivity 4.95)
